Lupus Erythematosus
Homo sapiens, Enrichr library GeDiPNet 2023

Set type: genes associated with a disease
Resource: http://gedipnet.bicnirrh.res.in/

Genes (315):
ABCF1, ABHD8, ADAM15, ADCY7, ADGRL2, AFF1, AHI1, AHNAK2, ANKRD30A, ANKRD44, ANKRD55, ANKS1A, ANXA3, AP4B1-AS1, AP5B1, APOM, ARHGAP4, ARID5B, ARMC3, ATG16L1, ATG5, ATP6V1G2, ATRIP, ATXN1, ATXN2,
ATXN2L, BACH2, BAG6, BANK1, BARX2, BLK, BLTP3A, BTN2A1, BTNL2, C1orf141, C1QA, C1QB, C1QTNF6, C1R, C1S, C2, C3, C4A, C4B, C5, C8A, CAMK1D, CARD9, CARINH, CARMIL1,
CASP10, CAT, CD226, CD247, CD40, CD80, CDHR5, CDKN1B, CENPU, CEPT1, CFAP263, CFB, CFTR, CLEC16A, CLU, COG6, CR2, CRB1, CREBL2, CRP, CSK, CSNK2B, CTLA4, CTRC, CYBA,
CYBB, CYP21A2, DAG1, DARS1, DDO, DDX41, DEF6, DGKQ, DNASE1, DNASE1L3, DNASE2, DRAM1, EHMT2, EHMT2-AS1, ELF1, ENG, ERAP2, ERBB2, ETS1, EVI5, FAM167A-AS1, FAM86B3P, FAS, FASLG, FCGR2A,
FCGR2B, FCGR3B, FNBP1, FUT2, GABBR1, GALC, GLT1D1, GPANK1, GPR19, GPR35, GPSM3, GRB2, GTF2IRD1, H2BC15, HCG17, HCG18, HCG9, HCP5, HIP1, HLA-A, HLA-B, HLA-DMB, HLA-DQA1, HLA-DQA2, HLA-DQB2,
HLA-DRA, HLA-DRB1, HLA-DRB9, HLA-L, HNRNPA1P1, ICA1, ICAM3, IFIH1, IFNG-AS1, IGF2-AS, IKZF1, IKZF2, IKZF3, IL10, IL12A-AS1, IL12B, IL12RB2, IL18RAP, IL19, IL21, IL21R, IL23R, IL2RA, IL4, IL6,
ILRUN, INS-IGF2, IRAK1, IRAK4, IRF5, IRF7, ITGAM, ITGAX, ITPR3, JAK2, JAZF1, KALRN, KDM4B, KIAA0319L, KIT, KMT2D, LAMC2, LBH, LCP1, LINC00243, LINC00993, LINC01088, LINC01250, LINC01511, LINC01845,
LPP, LRRC18, LRRK2, LTA, LURAP1L, LY6G6C, LYN, LYST, MASP2, MECP2, MFHAS1, MGAT5, MICB, MIEN1, MIR210HG, MPIG6B, MSH5, MSH5-SAPCD1, MUC21, MUCL3, NADSYN1, NCF1, NCF2, NELFE, NFKBIL1,
NIN, NKD1, NMNAT2, NOTCH2, NOTCH4, OR12D3, OR14J1, OR5V1, P2RY12, PAPOLG, PBX2, PCNX3, PDCD1, PEPD, PGBD1, PHRF1, PLAT, PLCL1, PLD2, PNP, POLR1H, PPP1R18, PRDM1, PRKCD, PRKG1,
PRL, PRR12, PRRC2A, PRSS1, PSORS1C1, PTGS2, PTPN11, PTPN22, PUSL1, PVT1, PXK, RAD51B, RASGRP1, RASGRP3, REL-DT, RNF39, RNF5, RNU4-36P, RPP21, RPS20, RTKN2, SAMD9L, SBK1, SCAMP5, SCARB1,
SCUBE1, SERPING1, SFTA2, SH2B3, SIGLEC6, SKAP2, SKIC2, SLC12A1, SLC15A4, SLC44A4, SLC5A11, SMAD3, SMG7, SMPD1, SMYD3, SPINK1, SPP1, SPPL3, SPRED2, ST8SIA4, STAT4, STX17-DT, SUOX, SYNGR1, SYT1,
TAOK3, TASL, TCF19, TCF7, TCP11, TERT, TIMMDC1, TLR5, TMEM39A, TNFAIP3, TNFSF15, TNFSF4, TNIP1, TNPO3, TNXB, TPI1P2, TPP2, TRAPPC11, TREX1, TRIM26BP, TRIM31, TRIM39, TRIM39-RPP21, TSBP1, TSBP1-AS1,
TSLIG3B, TSPYL2, TYK2, UBE2L3, VWA7, WAKMAR2, WDFY4, WHR1, XKR6, ZFP90, ZKSCAN4, ZMIZ1, ZNF76, ZSCAN26, ZSCAN31
